# Satellite cells, Skeletal muscle

Organism: Homo sapiens
Source: singleCellBase
Tissue: Skeletal muscle

Markers, PMID 31937892 (3):
APOC1 APOE MYF5

Papers: Single-cell transcriptional profiles in human skeletal muscle
